# Entorhinal area, medial part, ventral zone, layer 3

Organism: Mus musculus
Source: Enrichr library Allen Brain Atlas
Set type: genes expressed above or below the brain average in a brain structure
Resource: http://www.brain-map.org/

Up-regulated or higher (301):
Abca8b, Abhd11, Abhd16a, Abtb1, Acadvl, Ackr5, Adam33, Adamts12, Adamts16, Adcy6, Adcy8, Agbl4, Agtr1a, Prg3, Aldh18a1, Apom, Arhgap17, Arhgef16, Arid5a, Armc7, Asb6, Atg10, Atp4a, Rad54l, Axl,
Barhl1, Barx2, Bcat2, Btn1a1, C10ORF76, C19ORF45, C1ORF194, C3ar1, Cabp2, Cpb1, Cbx3, Ccdc182, Ccdc28b, Ccnb3, Cd2bp2, Cdc73, Cdrt4, Cenatac, Cfi, Chchd6, Chek1, Cimap1d, Ckap2, Cmpk1, Cmtm4,
Cnga2, Col23a1, COMMD3-BMI1, Cpa3, Crls1, Crnkl1, Cxcl13, Cxcr5, Cyp8b1, Dcbld2, Dcn, Des, Dio3, Dmwd, Dnajb12, Dnd1, Dok2, Dok5, Dus1l, E2f2, E2f4, Efna1, Efna3, Eif2b2, Elf2,
Eml6, Entpd1, Entpd5, Epha3, Eps8l3, Erf, Ets1, F9, Fam178b, Fam181b, FAM90A1, Fance, Fbrs, Fbxl6, Fcho2, Fem1a, Fgf4, Fgl1, Fibcd1, Filip1, Fndc7, Foxb1, Foxg1, Foxl1, Gcc2,
Gjb2, Gmip, Gpr161, Gpr61, Gprasp1, Gprc5a, Gpx6, Grhl1, Grxcr2, Gspt2, Gtf2a2, Gtf2e1, Hand1, Haus8, Ppox, Hinfp, HIST1H2BI, Hpcal1, Hsd17b10, Hsd3b7, Idnk, Il24, Inmt, Junb, Kcnc4,
Kcnv2, Kctd4, Kctd6, Kif15, Klf5, Kng1, L2hgdh, Larp1, Lhfpl1, Lhx2, Lim2, Lman2l, Lrat, Lrrc42, Lypd1, Mapk3, Mapkapk2, Mdfic, Mdga2, Mep1a, Moxd1, Mrpl27, Mrpl32, Mrps31, Mtfp1,
Mucl3, Mvp, Mybbp1a, Myh11, N4bp2l1, Ncoa2, Ncor1, Ndufv3, Nkain2, Nle1, Nlrp6, Nnmt, Noazfp, Npc1l1, Nphs2, Nr4a2, Nucb2, Nuf2, Oas3, Or51b6, Os9, Osbpl11, Osbpl6, Osgin1, Pak3,
Pard6b, Parp14, Pax9, Pbx2, Pcsk9, Pde9a, Pdk1, Pfkfb4, Pgm2, Pkig, Plbd1, Plcz1, Plscr3, Plscr4, Plxnc1, Pou2af3, Ppm1d, Ppm1g, Ppm1j, Prg2, Prkcz, Prpf38a, Ptger4, Pth2r, Ptpdc1,
Ptpn1, Pth, Ptrh2, Ptx3, Rad9b, Rcc1l, Rdh12, Rev3l, Rgs18, Ribc2, Rnf121, Rnf130, Rnps1, Rps6ka5, Rrp15, Rrp7a, Rspo2, Rxrb, Rxrg, Saa1, Sav1, Sh3bp4, Shmt1, Six1, Slc16a14,
Slc17a4, Slc25a22, Slc25a35, Slc26a2, Slc38a7, Slc44a3, Slc7a7, Smad5, Smpd4, Smyd3, Snx18, Socs6, Xdh, Spatc1, Spryd4, Sptlc1, Ssr3, Sstr1, Stat3, Stk32b, Stn1, Tdrd6, Tek, Terf1, Tex13a,
Tfb1m, Tgfb3, Tgm5, Thap1, Thap2, Thra, Timm17b, Timm22, Tmc6, Tmem245, Tmem39b, Tmem40, Tmlhe, Tnfaip8l3, Tnfsf4, Traf1, Trim24, Trim25, Trmt5, Trpc4, Ubiad1, Ugp2, UGT2B28, Unc5d, Uncx,
Usp10, Vamp4, Vars2, Vil1, Wdr5, Wdr64, Wdsub1, Wwtr1, Xbp1, Xkr8, Xpo7, Xrcc6, Xrn1, Yap1, Yipf5, Ypel1, Zc3h14, Zcchc3, Zdhhc6, Zfp346, Zfp37, Zfp593, ZNF226, ZNF627, Zp2,
Zxdc

Down-regulated or lower (300):
Krt18, Antkmt, Cavin4, Mmp27, Pdcl3, Gp2, Tchp, Prc1, Stx18, Pnn, Rab44, Ephx3, Mid2, Efhc2, Rrp1b, Ms4a2, Ifngr1, Mbp, Ncoa4, Hydin, Stag2, Slc26a3, Gpr37l1, Ppm1n, Atp6v0e2,
Trip4, Ctsw, Usp42, Lsamp, Tprg1l, Gpha2, Rpp30, Isl1, Nt5c1b, Pstpip2, Stoml3, ZNF502, C14ORF166, Rps14, Cyb5d1, Immt, Endog, Nt5e, Ankle1, Ptgfrn, Septin4, Ttyh2, Inpp5a, Thnsl1, Ccdc120,
A4galt, Hjurp, Slc12a2, Cdca8, C10ORF2, Pcdhb11, Slc27a4, Slc8a3, Tom1l2, Atad5, Plpp4, Chic2, Cldn12, C1ORF50, Phb2, Usp6nl, Dnajb8, Chek2, Pnpla6, Clic4, Glb1l, Minpp1, Zp3, Cmc1, Vcl,
Ddb2, Enpp5, Ttpa, Tmem169, Gna12, Gramd2b, Insl6, Shd, Naxd, Nanos1, Agbl1, Usp39, KIAA1407, Vat1, Pcdhb2, TAS2R4, Enpep, Zswim2, Erbin, Slc7a10, CLCA4, Pde3a, Dscc1, Kcnj10, Macroh2a2,
Prom2, Ankmy1, Clvs1, Scaper, Ube2z, Ripply2, Arhgap30, Mitd1, Lgi3, OR7C2, C20ORF196, Fermt3, Ccr10, Psat1, Map2k6, Tnfrsf13c, Nog, Guca1a, Vasp, Ubxn2a, Rnmt, Casq2, Rad50, Ctns, Antxrl,
Lrrtm2, Arhgef10l, Gtf3a, Mcam, C8g, Arhgef40, Sod1, Phospho1, Fxyd4, Prom1, Plpp2, Alms1, Cpeb2, Plin4, Klhl29, Bcl6b, Tmc7, Csf1, STRA13, Scn7a, C2ORF44, Chrne, Chd9, Acbd3, Plin1,
B4galt4, Rasgrp2, Parp12, Hcn3, Rab11a, Fads6, Reg3a, Mcm3, Timm23, Ppie, Actr5, Arl3, C14ORF80, Pkhd1l1, Mefv, Ccdc116, Marveld3, Fabp1, Mrpl1, Actr1a, H3c8, Rbpjl, Adgrg6, Or52b4, Commd2,
Mbnl1, Gpr50, Nccrp1, Hnrnpr, Mrps15, Naa30, Dact1, Bmf, Setbp1, Begain, Gstp1, C17ORF97, Sigirr, Cldn11, Gemin6, Mark4, F11, Irf7, Samd10, Tspan2, Cmpk2, Lpar1, Atp1b3, Pdhb, Ca2,
Cldn22, Rspo1, Cldn14, Clec14a, Nipbl, Tafa5, Hcn2, Neurl2, Tmem87b, Ogg1, Pappa, Msi1, Pxk, Zpbp, C10ORF128, Setdb2, Banf1, Foxr1, Commd9, Aicda, Mettl27, Gstm1, Bcl2l1, Enpp4, Sv2a,
Slc25a34, ZNF726, Kcnmb2, Pbld1, Ddx19b, Ankrd24, Tagln3, Itpkb, Or51i2, Mag, Tinf2, Dcc, Rasal3, Opalin, Npc1, Plin3, Sult2b1, Spdef, Pax4, Kif13a, Zfp689, Atp8b1, Il15ra, Morn2, Ptgfr,
Fbxw10, Afp, Bmp8a, Mill2, Rps6kb2, Arfgef2, Fkbp4, Fut4, C16ORF78, Rpl24, Plp1, Klhl25, Ergic2, Rufy2, Ppp1r14a, Sftpc, Col15a1, C11ORF65, Lrrc10b, Lrp1b, Dync1h1, Spn, Prr9, Col12a1, Ca14,
Aspa, Agxt2, Frs3, Asb1, Csrp1, Or52h1, Vamp5, Arl2bp, Plaat5, Arhgap31, Adamts10, Daam1, MAGEA11, Klk6, Plod1, CSHL1, Myo1a, Fmnl3, Bpifc, Krtdap, Rarres1, Omp, C15ORF43, Spesp1, Plcb4
